Organism: Sus scrofa
Source: miEAA, miRBase Seed family mature

microRNAs (1):
ssc-miR-155-5p

microRNA set: UAAUGCU
